Organism: Homo sapiens
Source: Enrichr library Virus-Host PPI P-HIPSTer 2020
Set type: human proteins that interact, or are predicted to interact, with a virus or viral protein
Resource: http://phipster.org/

Genes (45):
- APOH (apolipoprotein H)
- APP (amyloid beta precursor protein)
- BAG3 (BAG cochaperone 3)
- C1R (complement C1r)
- C1S (complement C1s)
- C2 (complement C2)
- C4BPA (complement component 4 binding protein alpha)
- CD46 (CD46 molecule)
- CD55 (CD55 molecule (Cromer blood group))
- CD8A (CD8 subunit alpha)
- CFB (complement factor B)
- CFH (complement factor H)
- CFHR4 (complement factor H related 4)
- CFHR5 (complement factor H related 5)
- CR2 (complement C3d receptor 2)
- CSMD1 (CUB and Sushi multiple domains 1)
- CSMD2 (CUB and Sushi multiple domains 2)
- CSMD3 (CUB and Sushi multiple domains 3)
- CSNK2A1 (casein kinase 2 alpha 1)
- F13B (coagulation factor XIII B chain)
- FBLN7 (fibulin 7)
- FN1 (fibronectin 1)
- GRB2 (growth factor receptor bound protein 2)
- ICAM1 (intercellular adhesion molecule 1)
- ICAM5 (intercellular adhesion molecule 5)
- MASP2 (MBL associated serine protease 2)
- NPM1 (nucleophosmin 1)
- PAPPA2 (pappalysin 2)
- SELE (selectin E)
- SELL (selectin L)
- SELP (selectin P)
- SEZ6 (seizure related 6 homolog)
- SEZ6L (seizure related 6 homolog like)
- SEZ6L2 (seizure related 6 homolog like 2)
- SRC (SRC proto-oncogene, non-receptor tyrosine kinase)
- SRPX (sushi repeat containing protein X-linked)
- STAT1 (signal transducer and activator of transcription 1)
- STAT3 (signal transducer and activator of transcription 3)
- SUSD4 (sushi domain containing 4)
- SVEP1 (sushi, von Willebrand factor type A, EGF and pentraxin domain containing 1)
- TPO (thyroid peroxidase)
- YWHAE (tyrosine 3-monooxygenase/tryptophan 5-monooxygenase activation protein epsilon)
- YWHAG (tyrosine 3-monooxygenase/tryptophan 5-monooxygenase activation protein gamma)
- YWHAQ (tyrosine 3-monooxygenase/tryptophan 5-monooxygenase activation protein theta)
- YWHAZ (tyrosine 3-monooxygenase/tryptophan 5-monooxygenase activation protein zeta)

Gene set: Echovirus E19 VP2
